Organism: Homo sapiens
Source: Enrichr library BioPlex 2017
Set type: proteins that physically interact with the named protein or belong to its complex
Resource: http://bioplex.hms.harvard.edu/

Genes (14):
- NDUFB11 (NADH:ubiquinone oxidoreductase subunit B11)
- PRPS1 (phosphoribosyl pyrophosphate synthetase 1)
- CSGALNACT2 (chondroitin sulfate N-acetylgalactosaminyltransferase 2)
- NDUFS3 (NADH:ubiquinone oxidoreductase core subunit S3)
- PRRT2 (proline rich transmembrane protein 2)
- RHPN1 (rhophilin Rho GTPase binding protein 1)
- FUT1 (fucosyltransferase 1 (H blood group))
- NDUFA8 (NADH:ubiquinone oxidoreductase subunit A8)
- KLHL22 (kelch like family member 22)
- SPG7 (SPG7 matrix AAA peptidase subunit, paraplegin)
- NDUFB5 (NADH:ubiquinone oxidoreductase subunit B5)
- NDUFS7 (NADH:ubiquinone oxidoreductase core subunit S7)
- ENPP6 (ectonucleotide pyrophosphatase/phosphodiesterase 6)
- NDUFS6 (NADH:ubiquinone oxidoreductase subunit S6)

Gene set: NDUFB9
